Organism: Escherichia coli K-12 MG1655
Source: iModulonDB, dataset precise1k
Method: independent component analysis of an RNA expression compendium
Expression variance explained: 0.16%

Member genes:
- trpA (b1260): tryptophan synthase subunit alpha [Amino acid transport and metabolism]
- trpB (b1261): tryptophan synthase subunit beta [Amino acid transport and metabolism]
- trpC (b1262): fused indole-3-glycerol phosphate synthase/phosphoribosylanthranilate isomerase [Amino acid transport and metabolism]
- trpD (b1263): anthranilate synthase subunit TrpD [Nucleotide transport and metabolism]
- trpE (b1264): anthranilate synthase subunit TrpE [Amino acid transport and metabolism]
- aroH (b1704): 3-deoxy-7-phosphoheptulonate synthase, Trp-sensitive [Amino acid transport and metabolism]
- mtr (b3161): tryptophan:H(+) symporter Mtr [Amino acid transport and metabolism]
- tnaA (b3708): tryptophanase [Amino acid transport and metabolism]

iModulon: Tryptophan iModulon
Regulator: TrpR and Trp-tRNA
Function: Tryptophan transport and biosynthesis
Category: Uncharacterized
Overlap with the known regulon: precision 62%, recall 100%
